plasma membrane raft (GO:0044853)
Rattus norvegicus, miEAA, GO Annotations indirect mature

microRNAs (4):
- rno-miR-223-3p
- rno-miR-29a-3p
- rno-miR-29b-3p
- rno-miR-29c-3p
